# nalidixic acid

Organism: Homo sapiens
Source: DSigDB
Evidence: text mining of abstracts

Genes named with it (5):
- SUMF2 (sulfatase modifying factor 2): PMID 22986188, 20651041, 21714829, 23999104, 20493570, 23474653
- CYLD (CYLD lysine 63 deubiquitinase): PMID 24943757, 23285775, 25101188, 22016679, 24866367, 24353573
- KSR1 (kinase suppressor of ras 1): PMID 22553140, 22244623, 19945232, 21252460, 22592782, 22241263
- PHETA1 (PH domain containing endocytic trafficking adaptor 1): PMID 24239071, 22133188, 24995181, 23898996, 24068284
- SERPINF2 (serpin family F member 2): PMID 20079387, 23494277, 23202673, 24447766, 23539437, 23155006
